Zfp131 (zinc finger and BTB domain containing 35)
Mus musculus, DoRothEA, low-confidence levels D and E

Confidence scale: A (highest, curated) to E (lowest, predicted from motifs or co-expression)

Confidence E, positive mode of regulation (648):
1700066M21Rik, 2310057M21Rik, 3110001I22Rik, 9530068E07Rik, Aasdhppt, Abce1, Acap2, Actl6a, Actr3b, Actr5, Adnp, Adss, Aftph, Aggf1, Ago2, Agtpbp1, Ahi1, Aimp1, Airim, Akap8, Akirin1, Ammecr1l, Anapc1, Ankrd13c, Ankrd17,
Ankrd49, Ap1ar, Ap1g1, Ap4e1, Aqr, Arfip1, Arid2, Arih1, Ark2n, Arl13b, Armc1, Atad2b, Ate1, Atf1, Atg16l1, Atl2, Atp11c, Atp2b1, Atp6v0a2, Atr, Atxn7, Atxn7l3, B230219D22Rik, Baz1a, Baz1b,
BC048403, Bclaf1, Bdp1, Bloc1s6, Bms1, Brd1, Brd2, Brix1, Brms1l, Btbd10, Btbd7, Btf3l4, Bub3, Caap1, Camsap2, Cand1, Capza1, Capza1b, Cbfb, Ccar1, Ccdc59, Ccnt1, Ccnt2, Cdc27, Cdc40,
Cdk12, Cdk13, Cdkn2aip, Cebpz, Cep135, Cep20, Cep76, Cfap97, Chd1, Chd9, Chordc1, Chsy1, Chtop, Chuk, Ciao1, Cldnd1, Clock, Cnot10, Cnot2, Cnot6, Cnot7, Cnot9, Cog2, Cog3, Coil,
Cpsf6, Creb1, Cry1, Cspp1, Csrnp2, Ctcf, Ctdspl2, Cul2, Cul4a, Cwc22, Cwc25, Cyld, Dbf4, Dcaf13, Dcaf17, Dclre1c, Dcp1a, Dctn4, Ddx18, Ddx20, Ddx27, Ddx31, Ddx46, Ddx51, Ddx52,
Ddx55, Dek, Dennd4a, Denr, Desi2, Dhx15, Dhx33, Dimt1, Dis3, Dnajc16, Dnajc2, Dnajc27, Dusp12, Dync1li1, Dyrk1a, E2f4, E2f6, Edrf1, Eif2b1, Elk4, Eloa, Emc1, Epc1, Epc2, Esco1,
Esf1, Etnk1, Etv3, Ewsr1, Exosc2, Exosc3, Faf2, Fam114a2, Fam133b, Fam135a, Fam91a1, Farp2, Fastkd2, Fbh1, Fbxo28, Fbxo42, Fbxo45, Fbxo5, Fbxw2, Fem1b, Fnbp4, Fnta, Foxj3, Foxk2, Fyttd1,
G2e3, G3bp1, Gapvd1, Gatc, Gdap2, Gmeb1, Gmeb2, Gmps, Gnai3, Gopc, Gorab, Gosr1, Gpatch11, Gpatch2, Gpbp1, Gtf2b, Gtf2h1, Gtpbp10, Gtpbp4, Haus6, Hmgxb4, Hnrnpa2b1, Hnrnpa3, Hnrnpd, Hnrnpdl,
Hnrnph1, Hnrnph3, Hnrnpu, Hps5, Hspa14, Ice1, Ikzf5, Ilf3, Ilkap, Ing3, Ino80, Ino80d, Ints10, Ints6, Iqcb1, Isg20l2, Iws1, Josd1, Kansl2, Kbtbd2, Kdm2a, Kif2a, Kin, Klhl18, Klhl20,
Kpna1, Krit1, Krr1, Larp1b, Larp4, Lats1, Lcorl, Lemd3, Lin54, Lin7c, Lins1, Lrif1, Lrrc40, Lrrc58, Lsg1, Lsm8, Ltn1, Ltv1, Lyar, Mak16, Malt1, Map2k4, Map3k2, Map3k4, Map3k7,
Map4k5, Mapk8, Mapkapk5, Mbd2, Mcm9, Mcph1, Med17, Med4, Med6, Mettl4, Mfn1, Micu2, Mier1, Mier3, Mis12, Mob1a, Mosmo, Mphosph10, Mrpl42, Mrpl50, Mta2, Mtf1, Mtmr9, Mtpap, Mtrex,
Mtrr, Mynn, Naa15, Naa16, Napg, Ncbp1, Ncbp2, Ncbp3, Nck1, Ncoa5, Ndc1, Ndel1, Necap1, Nek4, Nelfcd, Nemf, Nfatc2ip, Nfkb1, Nfxl1, Ngdn, Ngly1, Nifk, Nipbl, Nkapd1, Nkrf,
Noc3l, Nol11, Nol8, Nolc1, Nom1, Nop58, Npat, Nrip1, Nsd3, Nsmaf, Nsrp1, Nsun2, Nsun4, Nufip2, Nup153, Nup155, Nup160, Nup205, Nup35, Nup54, Nup58, Nup98, Nus1, Odf2, Odr4,
Orc2, Otud4, Otud6b, Otulin, Oxsr1, Palb2, Pank3, Papola, Patl1, Paxbp1, Paxip1, Pbrm1, Pcbp2, Pcf11, Pcid2, Pcnx4, Pdcd2, Pde12, Pds5a, Phactr4, Phf20l1, Pibf1, Pigh, Pikfyve, Pitpnb,
Plekha3, Pnpt1, Pogk, Poglut1, Polr2d, Polr3a, Polr3e, Pom121, Ppat, Ppfia1, Pphln1, Ppig, Ppil4, Ppp1r15b, Ppp2r2a, Ppp2r5e, Ppp4r3a, Ppp4r3b, Prelid3b, Prkd3, Prkra, Prmt3, Prpf38a, Prpf39, Prpf40a,
Prpf4b, Prrc2c, Psmd5, Pspc1, Ptpn2, Pum2, Purb, Pus7, Pwwp2a, Qser1, Qsox2, Qtrt2, R3hcc1l, Rab28, Rabep1, Rabl3, Raf1, Ralgapb, Ranbp2, Rapgef6, Rbak, Rbbp5, Rbm12, Rbm17, Rbm22,
Rbm26, Rbm27, Rbm28, Rbm39, Rbm8a, Rbm8a2, Rbmx, Rbmxl1, Rc3h1, Rc3h2, Rcor1, Rev1, Rfwd3, Rif1, Rint1, Riok1, Rlf, Rlig1, Rmc1, Rmp64, Rnf138, Rnf138rt1, Rnf2, Rnf6, Rngtt,
Rpap2, Rpf1, Rpl7l1, Rpp14, Rps6kb1, Rrn3, Rrp1b, Rsbn1, Rsbn1l, Rsrc2, Rubcn, Rundc1, Rybp, Sacm1l, Sart3, Sbno1, Scaf11, Scaf4, Sclt1, Scyl2, Sec23ip, Seh1l, Senp1, Senp5, Septin7,
Setd2, Setd6, Sf1, Sfpq, Sfswap, Shld2, Shq1, Sike1, Skil, Slc25a17, Slc25a32, Slc30a5, Slc30a6, Slc30a7, Slc35a3, Slc39a6, Slc71a2, Slc72a1, Slf1, Sltm, Smad2, Smad4, Smarcad1, Smc5, Smc6,
Smndc1, Smurf2, Snrk, Socs4, Sp3, Sp4, Spag1, Spast, Sprtn, Spty2d1, Srek1ip1, Srfbp1, Srrt, Srsf10, Srsf11, Srsf3, Srsf4, Srsf7, Ss18, Stk26, Stk4, Stt3b, Stx6, Stxbp3, Styx,
Sugt1, Supv3l1, Suv39h2, Suz12, Syncrip, Synj1, Tada1, Taf1a, Taf1d, Taf2, Taf4, Taf4b, Taf5, Tasor, Tasor2, Tbc1d23, Tbk1, Tcerg1, Tdg, Tent4a, Tent4b, Terf2, Tex10, Tex30, Tfam,
Tgds, Tgfbr1, Tgs1, Thap12, Thoc2, Thumpd2, Tiprl, Tlk2, Tmem237, Tmem248, Tmem267, Tmem33, Tmf1, Tnks2, Top1, Topbp1, Tpp2, Tra2b, Trappc10, Trappc6b, Trappc8, Trim13, Trim44, Trmt6, Trnt1,
Trpm7, Tsc22d2, Tsn, Tubgcp4, Tulp4, Txlng, Txndc12, Uba2, Uba3, Ube2j1, Ube2k, Ube2w, Ubp1, Ubxn4, Uevld, Ufm1, Uhmk1, Uhrf2, Uimc1, Usp1, Usp15, Usp37, Usp42, Usp47, Usp7,
Usp8, Uspl1, Utp15, Utp18, Utp25, Utp6, Vcpkmt, Vma21, Vps54, Wac, Wapl, Wdr12, Wdr20, Wdr20rt, Wdr26, Wdr33, Wdr36, Wdr43, Wdr45b, Wdr47, Wdr75, Wdr89, Whamm, Wipf2, Wtap,
Xpo4, Xpo5, Xpot, Yaf2, Ythdc1, Ythdc2, Ythdf1, Ythdf3, Zbtb11, Zbtb2, Zbtb24, Zc3h11a, Zc3h8, Zcchc10, Zcchc14, Zcchc7, Zcchc8, Zfand4, Zfp12, Zfp143, Zfp146, Zfp180, Zfp202, Zfp207, Zfp24,
Zfp263, Zfp280c, Zfp317, Zfp318, Zfp326, Zfp354a, Zfp398, Zfp410, Zfp451, Zfp560, Zfp644, Zfp654, Zfp655, Zfp78, Zfp800, Zfp91, Zfy1, Zfy2, Zkscan14, Znhit6, Zranb3, Zup1, Zzz3
